microRNA set: GO0048146 positive regulation of fibroblast proliferation
Species: Rattus norvegicus
Database: miEAA, miRWalk GO mature

microRNAs (6):
rno-miR-320-3p rno-let-7a-5p rno-miR-18a-5p rno-miR-206-3p rno-miR-208a-3p rno-miR-1-3p
